# cell envelope organization

Organism: Mus musculus
Source: Gene Ontology annotations
Aspect: biological process
Evidence codes: ISO sequence orthology

A process that is carried out at the cellular level which results in the assembly, arrangement of constituent parts, or disassembly of the cell envelope, everything external to, but not including, the cytoplasmic membrane of bacteria, encompassing the periplasmic space, cell wall, and outer membrane if present.

Genes annotated directly (1):
- Hrnr (hornerin): involved in, ISO

Identifier: GO:0043163
Synonyms: cell envelope organisation
Parent terms: is a external encapsulating structure organization
